Organism: Danio rerio
Source: Gene Ontology annotations
Aspect: biological process
Evidence codes: ISS sequence or structural similarity

Genes annotated directly (1):
- zmynd10 (zinc finger, MYND-type containing 10): involved in, ISS

GO term: positive regulation of motile cilium assembly
Any process that activates or increases the frequency, rate or extent of motile cilium assembly.
Identifier: GO:1905505
Parent terms: is a positive regulation of cilium assembly; is a regulation of motile cilium assembly
Regulates: positively regulates motile cilium assembly
